Organism: Homo sapiens
Source: Enrichr library Rummagene kinases
Set type: gene sets mined from supplementary tables of open-access papers
Resource: https://rummagene.com/

Genes (21):
BUB1B-PAK6, EIF2AK2, EIF2AK3, PAK4, PAK6, PBK, PHKG1, PIM1, PIM3, PKD1, PLK2, PRKX, PRKY, ROCK2, RPS6KA3, RPS6KA6, SGK2, SLK, SRPK2, TAOK2, TNIK

Gene set: PMC4522657-srep12728-s1.pdf-4-PAK2 PAK2
Study: PMC4522657
